# L-histidine catabolic process

Organism: Candida tropicalis MYA-3404
Source: Gene Ontology annotations
Aspect: biological process
Evidence codes: IEA electronic annotation

The chemical reactions and pathways resulting in the breakdown of L-histidine.

Genes annotated directly (1):
- ARO8 (bifunctional 2-aminoadipate transaminase/aromatic-amino-acid:2-oxoglutarate transaminase): acts upstream of or within, IEA

Identifier: GO:0006548
Synonyms: histidine breakdown; histidine catabolism; histidine degradation
Parent terms: is a amino acid catabolic process; is a aromatic amino acid catabolic process; is a imidazole-containing compound catabolic process; is a proteinogenic amino acid catabolic process
